Relations of Homo sapiens WDR11 in curated interaction databases, through Pathway Commons

WDR11 interacts with ALDH1L2 (IntAct/BioGRID) [PMID 26186194, 28514442, 33961781]; AQP3 (BioGRID) [PMID 33961781]; ARF6 (BioGRID) [PMID 34079125]; ARL10 (BioGRID) [PMID 35844135]; ATG9A (BioGRID) [PMID 34369648]; B4GALT2 (BioGRID) [PMID 33961781]; BET1 (IntAct/BioGRID) [PMID 29568061]; C17orf75 (IntAct/BioGRID) [PMID 26186194, 28514442, 33961781]; C9orf78 (BioGRID) [PMID 35241646]; CBX3 (BioGRID) [PMID 35831314]; CDC25A (BioGRID) [PMID 27432908]; CDC42 (BioGRID) [PMID 31871319]; CIAO2A (BioGRID) [PMID 33961781]; CLEC16A (BioGRID) [PMID 36538041]; COBLL1 (BioGRID) [PMID 35831314]; COPA (BioGRID) [PMID 35271311]; COPE (BioGRID) [PMID 35271311]; CUL3 (BioGRID) [PMID 35563538]; CUL4A (BioGRID) [PMID 35831314]; CUL4B (IntAct) [PMID 21145461]; CXCR4 (BioGRID) [PMID 33961781]; D2HGDH (BioGRID) [PMID 33961781]; DDB1 (BioGRID) [PMID 35831314]; DDHD1 (BioGRID) [PMID 33961781]; DDRGK1 (BioGRID) [PMID 32807901].
WDR11 interacts with DHX38 (BioGRID) [PMID 35831314]; DISC1 (IntAct/BioGRID) [PMID 29961565]; DNAJC6 (BioGRID) [PMID 33957083]; DRG1 (BioGRID) [PMID 35271311]; DYNC1LI1 (BioGRID) [PMID 28718761]; DYNC1LI2 (BioGRID) [PMID 28718761]; EBAG9 (BioGRID) [PMID 34079125]; EMILIN1 (BioGRID) [PMID 33961781]; EMX1 (IntAct) [PMID 29263200]; EP300 (BioGRID) [PMID 33742100]; ESR1 (IntAct/BioGRID) [PMID 31527615]; ESR2 (BioGRID) [PMID 29509190]; FAS (BioGRID) [PMID 26186194]; FBXW11 (BioGRID) [PMID 25515538]; FBXW5 (BioGRID) [PMID 33961781]; FFAR1 (BioGRID) [PMID 33961781]; FGF8 (IntAct/BioGRID) [PMID 28514442, 33961781]; FHIP2A (IntAct/BioGRID) [PMID 34882091]; FHIP2B (IntAct) [PMID 34882091]; FZR1 (BioGRID) [PMID 33306668]; GABARAPL1 (IntAct/BioGRID) [PMID 20562859]; GAK (BioGRID) [PMID 33957083]; GBF1 (BioGRID) [PMID 31519766]; GLI3 (IntAct) [PMID 29263200]; GOLGA1 (BioGRID) [PMID 34079125].
WDR11 interacts with HLA-B (BioGRID) [PMID 26186194]; HNRNPL (BioGRID) [PMID 28611215]; HOOK3 (BioGRID) [PMID 28718761]; HSPA5 (BioGRID) [PMID 35831314]; HSPA8 (BioGRID) [PMID 35831314]; IFITM1 (BioGRID) [PMID 34709727]; KDELR2 (BioGRID) [PMID 33961781]; KIF23 (BioGRID) [PMID 35831314]; LAGE3 (BioGRID) [PMID 33961781]; LAMP1 (BioGRID) [PMID 34079125]; LAMP2 (BioGRID) [PMID 34079125]; LAMTOR1 (BioGRID) [PMID 33961781, 34079125]; LRRN4CL (BioGRID) [PMID 33961781]; MAP7 (BioGRID) [PMID 33961781]; MAPT (IntAct) [PMID 26269332]; MARCKS (BioGRID) [PMID 34079125]; MGARP (BioGRID) [PMID 33961781]; MYC (BioGRID) [PMID 29467282]; NAA40 (BioGRID) [PMID 26344197]; NOTCH1 (IntAct/BioGRID) [PMID 23022380]; NTRK1 (BioGRID) [PMID 25921289]; NUP93 (BioGRID) [PMID 35831314]; PAK4 (IntAct) [PMID 29100370]; PHB1 (BioGRID) [PMID 27025967]; PLEKHA4 (BioGRID) [PMID 31091453].
WDR11 interacts with PPM1H (IntAct/BioGRID) [PMID 27880917]; PRDM16 (BioGRID) [PMID 30462309]; PSMA1 (BioGRID) [PMID 26344197]; PSMA2 (BioGRID) [PMID 26344197]; PSMA4 (BioGRID) [PMID 26344197]; PSMA6 (BioGRID) [PMID 26344197]; PTGES3 (BioGRID) [PMID 35271311]; PUDP (BioGRID) [PMID 33961781]; RAB11A (BioGRID) [PMID 34079125]; RAB4A (BioGRID) [PMID 34079125]; RAB5C (BioGRID) [PMID 34079125]; RAB9A (BioGRID) [PMID 34079125]; RAC1 (BioGRID) [PMID 31871319]; RAC2 (BioGRID) [PMID 31871319]; RAC3 (BioGRID) [PMID 31871319]; RECQL4 (BioGRID) [PMID 29229926]; RHOA (BioGRID) [PMID 31871319]; RHOC (BioGRID) [PMID 31871319]; RHOD (BioGRID) [PMID 31871319]; RHOF (BioGRID) [PMID 31871319]; RHOG (BioGRID) [PMID 31871319]; RHOH (BioGRID) [PMID 31871319]; RHOQ (BioGRID) [PMID 31871319]; RING1 (BioGRID) [PMID 35831314]; RND2 (BioGRID) [PMID 31871319].
WDR11 interacts with RNF19B (IntAct/BioGRID) [PMID 28514442, 33961781]; RPN2 (BioGRID) [PMID 36168628]; RSF1 (BioGRID) [PMID 35831314]; SHARPIN (BioGRID) [PMID 33961781]; SHCBP1 (BioGRID) [PMID 35831314]; SMARCA5 (BioGRID) [PMID 35831314]; SNRNP70 (BioGRID) [PMID 29802200]; SRRT (BioGRID) [PMID 35831314]; SSRP1 (BioGRID) [PMID 35831314]; STYX (BioGRID) [PMID 27432908]; SULT1C4 (BioGRID) [PMID 33961781]; SUPT16H (BioGRID) [PMID 35831314]; SV2A (BioGRID) [PMID 33961781]; TAF1 (BIND) [PMID 12808131]; TGOLN2 (IntAct/BioGRID) [PMID 29568061]; TMEM17 (IntAct/BioGRID) [PMID 26638075]; TMEM216 (IntAct/BioGRID) [PMID 26638075]; TNFAIP6 (BioGRID) [PMID 33961781]; TPCN2 (IntAct/BioGRID) [PMID 28514442, 33961781]; TRIM52 (BioGRID) [PMID 33961781]; TRIM67 (BioGRID) [PMID 36215168]; UBA2 (BioGRID) [PMID 26344197]; UBXN7 (IntAct/BioGRID) [PMID 18775313, 26389662]; VIRMA (BioGRID) [PMID 35831314]; XPOT (BioGRID) [PMID 26344197].
WDR11 interacts with ZC3H13 (BioGRID) [PMID 35831314]; ZNF397 (IntAct/BioGRID) [PMID 26186194, 28514442, 33961781]; ZRANB1 (BioGRID) [PMID 35944360].
WDR11 is in a complex with BMI1 (CORUM) [PMID 15009096]; CBX3 (CORUM) [PMID 15009096]; CBX8 (CORUM) [PMID 15009096]; CENPA (CORUM) [PMID 15009096]; CENPB (CORUM) [PMID 15009096]; CENPC (CORUM) [PMID 15009096]; CENPH (CORUM) [PMID 15009096]; CENPI (CORUM) [PMID 15009096]; CENPK (CORUM) [PMID 15009096]; CENPL (CORUM) [PMID 15009096]; CENPM (CORUM) [PMID 15009096]; CENPO (CORUM) [PMID 15009096]; CENPU (CORUM) [PMID 15009096]; COBLL1 (CORUM) [PMID 15009096]; CUL4A (CORUM) [PMID 15009096]; DDB1 (CORUM) [PMID 15009096]; DHX38 (CORUM) [PMID 15009096]; FBL (CORUM) [PMID 15009096]; HSPA5 (CORUM) [PMID 15009096]; HSPA8 (CORUM) [PMID 15009096]; KIF23 (CORUM) [PMID 15009096]; NUP93 (CORUM) [PMID 15009096]; PLPPR3 (CORUM) [PMID 15009096]; RACGAP1 (CORUM) [PMID 15009096]; RING1 (CORUM) [PMID 15009096].
WDR11 is in a complex with RNF2 (CORUM) [PMID 15009096]; RSF1 (CORUM) [PMID 15009096]; SHCBP1 (CORUM) [PMID 15009096]; SMARCA5 (CORUM) [PMID 15009096]; SRRT (CORUM) [PMID 15009096]; SSRP1 (CORUM) [PMID 15009096]; SUPT16H (CORUM) [PMID 15009096]; VIRMA (CORUM) [PMID 15009096]; WTAP (CORUM) [PMID 15009096]; ZC3H13 (CORUM) [PMID 15009096]; ZFP91 (CORUM) [PMID 15009096].